GO term: mitochondrial depolarization
Species: Mus musculus
Database: Gene Ontology annotations
Description: The process in which the potential difference across the mitochondrial membrane is reduced from its steady state level.
Identifier: GO:0051882
Synonyms: mitochondria depolarization; mitochondrial depolarisation; mitochondrial membrane depolarization; mitochondrion depolarization
Parent terms: is a regulation of mitochondrial membrane potential; is a membrane depolarization
Aspect: biological process
Evidence codes: IGI genetic interaction; IMP mutant phenotype; ISO sequence orthology

Genes annotated directly (8):
- Atp5if1 (ATP synthase inhibitory factor subunit 1): involved in, ISO
- Casp1 (caspase 1): acts upstream of or within, IMP PMID:23028046
- Cck (cholecystokinin): involved in, ISO
- Cdkn2a (cyclin dependent kinase inhibitor 2A): involved in, ISO
- Col6a1 (collagen, type VI, alpha 1): acts upstream of or within, IGI with Ppif PMID:19293339; IMP PMID:19519726; IMP PMID:24852368
- Kcnq2 (potassium voltage-gated channel, subfamily Q, member 2): acts upstream of or within, IMP PMID:20885443
- Kcnq3 (potassium voltage-gated channel, subfamily Q, member 3): acts upstream of or within, IMP PMID:20885443
- Ppif (peptidylprolyl isomerase F (cyclophilin F)): acts upstream of or within, IGI with Col6a1 PMID:19293339
